SP4 (Sp4 transcription factor) (part 2 of 5)
Homo sapiens, GTRD 20.06

Method: at least one ChIP-seq meta-cluster of the factor in the promoter, -1000 to +100 bp from the transcription start site

Bound genes, continued:
CWC15, CWC25, CWF19L1, CWF19L2, CXADR, CXCL16, CXCL2, CXCL3, CXCL6, CXCR4, CXorf38, CXXC1, CXXC4, CXXC5, CYB561A3, CYB561D1, CYB561D2, CYB5A, CYB5B, CYB5D1, CYB5D2, CYB5R1, CYB5R3, CYB5R4, CYB5R5,
CYBA, CYBC1, CYBRD1, CYC1, CYFIP1, CYFIP2, CYLD, CYP17A1, CYP1A1, CYP1B1, CYP20A1, CYP21A2, CYP24A1, CYP26B1, CYP27A1, CYP27B1, CYP2J2, CYP2R1, CYP2S1, CYP2U1, CYP39A1, CYP46A1, CYP4F12, CYP4F22, CYP4X1,
CYP51A1, CYP51A1-AS1, CYREN, CYRIB, CYTH1, CYTH2, CYTH3, D2HGDH, DAAM1, DAB1, DAB2, DAB2IP, DACH1, DACH2, DACT1, DACT3, DACT3-AS1, DAD1, DAG1, DAGLA, DAGLB, DALRD3, DANCR, DAND5, DANT2,
DAP, DAP3, DAPK1, DAPK2, DAPK3, DARS1, DARS1-AS1, DAXX, DAZAP1, DAZAP2, DBF4, DBF4B, DBI, DBIL5P, DBN1, DBNDD1, DBNDD2, DBNL, DBP, DBR1, DBT, DBX2, DCAF11, DCAF13, DCAF15,
DCAF16, DCAF17, DCAF4, DCAF5, DCAF6, DCAF7, DCAF8, DCAF8-DT, DCAKD, DCBLD1, DCBLD2, DCDC1, DCDC2, DCHS1, DCHS2, DCK, DCLK1, DCLK2, DCLK3, DCLRE1A, DCLRE1B, DCLRE1C, DCP1A, DCP1B, DCP2,
DCPH1, DCTN1, DCTN2, DCTN3, DCTN4, DCTN5, DCTN6, DCTN6-DT, DCTPP1, DCUN1D1, DCUN1D2, DCUN1D3, DCUN1D4, DCXR, DCXR-DT, DDA1, DDAH2, DDB2, DDHD2, DDI2, DDIAS, DDIT3, DDIT4, DDN, DDOST,
DDR1, DDRGK1, DDX1, DDX10, DDX11, DDX11-AS1, DDX17, DDX18, DDX19A, DDX19A-DT, DDX19B, DDX20, DDX23, DDX24, DDX25, DDX27, DDX31, DDX39A, DDX39B, DDX39B-AS1, DDX3X, DDX41, DDX42, DDX46, DDX47,
DDX49, DDX5, DDX50, DDX51, DDX52, DDX54, DDX55, DDX56, DDX59, DDX59-AS1, DDX6, DEAF1, DECR2, DEDD, DEDD2, DEF6, DEF8, DEGS1, DEK, DELE1, DEMA1, DENND10, DENND11, DENND1A, DENND1B,
DENND1C, DENND2A, DENND2B, DENND2C, DENND3, DENND3-AS1, DENND4A, DENND4B, DENND4C, DENND5A, DENND5B, DENND5B-AS1, DENND6A, DENND6A-DT, DENR, DEPDC1, DEPDC1B, DEPDC4, DEPDC5, DEPDC7, DEPP1, DEPTOR, DERA, DERL1, DERL2,
DERL3, DES, DESI1, DESI2, DET1, DEXI, DFFA, DFFB, DGAT1, DGAT2, DGCR2, DGCR5-1, DGCR6L, DGCR8, DGKA, DGKE, DGKG, DGKH, DGKK, DGKQ, DGKZ, DGLUCY, DGUOK, DHCR24, DHCR7,
DHCR7-DT, DHDDS, DHDH, DHFR, DHH, DHODH, DHPS, DHRS1, DHRS11, DHRS12, DHRS13, DHRS3, DHRS4, DHRS4-AS1, DHRS4L1, DHRS4L2, DHRS7, DHRS7B, DHTKD1, DHX15, DHX16, DHX30, DHX32, DHX33, DHX34,
DHX35, DHX36, DHX37, DHX38, DHX40, DHX58, DHX9, DIABLO, DIAPH1, DIAPH1-AS1, DIAPH3, DICER1, DICER1-AS1, DIDO1, DIMT1, DIO3, DIO3OS, DIP2A, DIP2B, DIP2C, DIPK1A, DIPK1B, DIPK2A, DIRAS1, DIRAS2,
DIS3, DIS3L, DIS3L-AS1, DIS3L2, DISC1, DISP2, DISP3, DIXDC1, DKC1, DKFZP434A062, DKK1, DKK3, DKKL1, DLC1, DLD, DLEU2, DLG1, DLG1-AS1, DLG2, DLG3, DLG4, DLG5, DLGAP1, DLGAP3, DLGAP4,
DLGAP4-AS1, DLGAP5, DLK2, DLL1, DLL3, DLL4, DLST, DLX1, DLX2, DLX2-DT, DLX3, DLX4, DLX5, DLX6, DMAC2, DMAP1, DMKN, DMPK, DMRT3, DMRTA1, DMRTC2, DMTF1, DMTF1-AS1, DMTN, DMWD,
DMXL1, DNA2, DNAAF1, DNAAF10, DNAAF19, DNAAF3, DNAAF8, DNAAF9, DNAH10, DNAH11, DNAH14, DNAH2, DNAI1, DNAI3, DNAI4, DNAI7, DNAJA1, DNAJA2, DNAJA2-DT, DNAJB1, DNAJB12, DNAJB14, DNAJB2, DNAJB4, DNAJB5,
DNAJB5-DT, DNAJB6, DNAJB9, DNAJC1, DNAJC10, DNAJC13, DNAJC14, DNAJC16, DNAJC17, DNAJC18, DNAJC19, DNAJC2, DNAJC21, DNAJC22, DNAJC24, DNAJC25, DNAJC25-GNG10, DNAJC28, DNAJC3, DNAJC3-DT, DNAJC30, DNAJC4, DNAJC5, DNAJC6, DNAJC7,
DNAJC8, DNAJC9, DNAJC9-AS1, DNAL1, DNAL4, DNALI1, DNASE1, DNASE1L1, DNASE1L2, DNASE2, DNLZ, DNM1, DNM1L, DNM2, DNM3, DNMBP, DNMT1, DNMT3A, DNMT3B, DNMT3L, DNPEP, DNPEP-AS1, DNPH1, DNTTIP1, DNTTIP2,
DOC2A, DOCK1, DOCK11, DOCK4, DOCK5, DOCK6, DOCK7-DT, DOCK9, DOHH, DOK1, DOK4, DOK5, DOK7, DOLK, DOLPP1, DOP1A, DOP1B, DORIP1, DOT1L, DPAGT1, DPCD, DPEP1, DPF1, DPF2, DPH1,
DPH2, DPH3, DPH6, DPH6-DT, DPH7, DPM2, DPM3, DPP3, DPP8, DPP9, DPP9-AS1, DPPA2, DPPA4, DPY19L1, DPY19L2, DPY19L3, DPY19L3-DT, DPY19L4, DPY30, DPYSL2, DPYSL3, DPYSL4, DPYSL5, DR1, DRAM1,
DRAM2, DRAP1, DRC10, DRC12, DRC3, DRC4, DRC7, DRC9, DRD2, DRD4, DRG1, DRG2, DROSHA, DSCC1, DSE, DSEL, DSG2, DSN1, DSP, DSP-AS1, DST, DSTN, DSTYK, DTD1, DTD2,
DTL, DTNBP1, DTWD1, DTWD2, DTX1, DTX3, DTX3L, DUS1L, DUS2, DUS3L, DUSP1, DUSP10, DUSP11, DUSP13B, DUSP14, DUSP15, DUSP16, DUSP18, DUSP22, DUSP23, DUSP28, DUSP3, DUSP4, DUSP5, DUSP6,
DUSP7, DUSP8, DUSP9, DUT, DUT-AS1, DVL1, DVL2, DXO, DYNC1H1, DYNC1I1, DYNC1I2, DYNC1LI1, DYNC1LI2, DYNC1LI2-DT, DYNC2I1, DYNC2I2, DYNC2LI1, DYNLL1, DYNLL2, DYNLL2-DT, DYNLT1, DYNLT2, DYNLT2B, DYNLT3, DYNLT4,
DYRK1A, DYRK1B, DYRK3, DYRK3-AS1, DYRK4, DYSF, DZANK1, DZIP1L, DZIP3, E2F1, E2F3, E2F4, E2F5, E2F6, E2F7, E2F8, E4F1, EAF1, EAF2, EAPP, EARS2, EBAG9, EBF1, EBF2, EBF3,
EBF4, EBI3, EBLN3P, EBNA1BP2, EBP, EBPL, ECD, ECE1, ECE2, ECEL1, ECHDC1, ECHDC2, ECHDC3, ECI1, ECI2, ECI2-DT, ECSIT, EDA, EDA2R, EDARADD, EDC3, EDC4, EDEM1, EDEM3, EDF1,
EDIL3, EDIL3-DT, EDNRB, EDRF1, EDRF1-DT, EEA1, EED, EEF1A1, EEF1A1P23, EEF1AKMT2, EEF1AKMT3, EEF1B2, EEF1D, EEF1E1, EEF1G, EEF2, EEF2K, EEF2KMT, EEFSEC, EEIG1, EEIG2, EEPD1, EFCAB10, EFCAB11, EFCAB12,
EFCAB13, EFCAB14, EFCAB6, EFCAB6-DT, EFCAB7, EFCC1, EFEMP1, EFEMP2, EFHB, EFHC1, EFHD1, EFHD2, EFL1, EFNA1, EFNA3, EFNA4, EFNA4-EFNA3, EFNB1, EFNB2, EFNB3, EFR3B, EFTUD2, EGFL7, EGFL8, EGFLAM,
EGFR, EGLN2, EGLN3, EGR1, EGR2, EGR3, EHBP1, EHD1, EHD2, EHD3, EHD4, EHHADH, EHMT1, EHMT2, EI24, EID1, EIF1, EIF1AD, EIF1AX, EIF1B, EIF2A, EIF2AK1, EIF2AK2, EIF2AK3, EIF2AK3-DT,
EIF2AK4, EIF2B1, EIF2B2, EIF2B3, EIF2B4, EIF2B5, EIF2D, EIF2S1, EIF2S2, EIF2S3, EIF3B, EIF3D, EIF3E, EIF3F, EIF3H, EIF3I, EIF3J, EIF3J-DT, EIF3K, EIF3M, EIF4A1, EIF4A2, EIF4A3, EIF4B, EIF4E,
EIF4E1B, EIF4E2, EIF4EBP1, EIF4EBP2, EIF4EBP3, EIF4ENIF1, EIF4G1, EIF4G2, EIF4G3, EIF4H, EIF5, EIF5A, EIF5A2, EIF5B, EIF6, EIPR1, ELAC2, ELAPOR1, ELAVL1, ELAVL2, ELF1, ELF2, ELF4, ELFN2, ELK1,
ELK3, ELK4, ELL, ELL2, ELL3, ELMO1, ELMO2, ELMO3, ELMOD1, ELMOD2, ELMOD3, ELOA, ELOB, ELOC, ELOF1, ELOVL1, ELOVL2, ELOVL2-AS1, ELOVL4, ELOVL6, ELOVL7, ELP2, ELP3, ELP5, ELP6,
EMB, EMBP1, EMC1, EMC1-AS1, EMC10, EMC2, EMC3, EMC4, EMC6, EMC8, EMC9, EMD, EME1, EME2, EMG1, EMG1-1, EMID1, EMILIN3, EML1, EML2, EML2-AS1, EML3, EML4, EML4-AS1, EML6,
EMP1, EMP2, EMP3, EMSY, EMSY-DT, EMX1, EMX2, EMX2OS, ENAH, ENC1, ENDOG, ENDOV, ENGASE, ENHO, ENKD1, ENKUR, ENO1, ENO1-AS1, ENO3, ENOPH1, ENOX1, ENPP1, ENPP2, ENPP3, ENPP4,
ENPP5, ENSA, ENSG00000004866, ENSG00000063587, ENSG00000064489, ENSG00000100101, ENSG00000105793, ENSG00000105889, ENSG00000111671, ENSG00000111780, ENSG00000111850, ENSG00000112541, ENSG00000115239, ENSG00000116957, ENSG00000119812, ENSG00000120709, ENSG00000124224, ENSG00000124593, ENSG00000130703, ENSG00000133961, ENSG00000137843, ENSG00000139323, ENSG00000140650, ENSG00000141858, ENSG00000141979,
ENSG00000142539, ENSG00000144455, ENSG00000144785, ENSG00000145391, ENSG00000145979, ENSG00000148362, ENSG00000149557, ENSG00000151067, ENSG00000151327, ENSG00000152926, ENSG00000154874, ENSG00000156273, ENSG00000158169, ENSG00000158747, ENSG00000159216, ENSG00000159712, ENSG00000163156, ENSG00000164053, ENSG00000164393, ENSG00000164616, ENSG00000165121, ENSG00000166272, ENSG00000166848, ENSG00000167774, ENSG00000167807,
ENSG00000169093, ENSG00000170919, ENSG00000171570, ENSG00000171714, ENSG00000174403, ENSG00000174840, ENSG00000176700, ENSG00000176912, ENSG00000177337, ENSG00000177822, ENSG00000178081, ENSG00000178636, ENSG00000178882, ENSG00000180385, ENSG00000181222, ENSG00000182057, ENSG00000182257, ENSG00000182912, ENSG00000184012, ENSG00000184220, ENSG00000184414, ENSG00000185168, ENSG00000186184, ENSG00000186301, ENSG00000186493,
ENSG00000186854, ENSG00000187812, ENSG00000188002, ENSG00000188185, ENSG00000188223, ENSG00000188280, ENSG00000196096, ENSG00000196605, ENSG00000196826, ENSG00000196951, ENSG00000197182, ENSG00000197536, ENSG00000197912, ENSG00000197943, ENSG00000198211, ENSG00000198948, ENSG00000200084, ENSG00000203321, ENSG00000203441, ENSG00000203497, ENSG00000203546, ENSG00000203706, ENSG00000203761, ENSG00000203804, ENSG00000204055,
ENSG00000204060, ENSG00000204188, ENSG00000205464, ENSG00000205534, ENSG00000205794, ENSG00000205976, ENSG00000206120, ENSG00000206145, ENSG00000206549, ENSG00000206828, ENSG00000212978, ENSG00000213160, ENSG00000213204, ENSG00000213297, ENSG00000213888, ENSG00000213904, ENSG00000213999, ENSG00000214145, ENSG00000214189, ENSG00000214265, ENSG00000214347, ENSG00000214369, ENSG00000214433, ENSG00000214439, ENSG00000214646,
ENSG00000214796, ENSG00000215067, ENSG00000215154, ENSG00000215156, ENSG00000215158, ENSG00000215237, ENSG00000215447, ENSG00000215464, ENSG00000215486, ENSG00000215838, ENSG00000215878, ENSG00000216775, ENSG00000217801, ENSG00000220347, ENSG00000220412, ENSG00000220804, ENSG00000221990, ENSG00000223398, ENSG00000223473, ENSG00000223475, ENSG00000223478, ENSG00000223508, ENSG00000223635, ENSG00000223653, ENSG00000223725,
ENSG00000223734, ENSG00000223745, ENSG00000223768, ENSG00000223791, ENSG00000223797, ENSG00000223935, ENSG00000224032, ENSG00000224043, ENSG00000224086, ENSG00000224093, ENSG00000224277, ENSG00000224311, ENSG00000224318, ENSG00000224358, ENSG00000224441, ENSG00000224467, ENSG00000224505, ENSG00000224535, ENSG00000224614, ENSG00000224616, ENSG00000224647, ENSG00000224680, ENSG00000224713, ENSG00000224786, ENSG00000224897,
ENSG00000224988, ENSG00000225205, ENSG00000225234, ENSG00000225264, ENSG00000225302, ENSG00000225398, ENSG00000225446, ENSG00000225506, ENSG00000225510, ENSG00000225513, ENSG00000225521, ENSG00000225675, ENSG00000225727, ENSG00000225864, ENSG00000225880, ENSG00000225969, ENSG00000225975, ENSG00000225979, ENSG00000225981, ENSG00000226054, ENSG00000226200, ENSG00000226212, ENSG00000226239, ENSG00000226314, ENSG00000226386,
ENSG00000226419, ENSG00000226435, ENSG00000226465, ENSG00000226510, ENSG00000226756, ENSG00000226803, ENSG00000226853, ENSG00000226864, ENSG00000226900, ENSG00000226912, ENSG00000226944, ENSG00000227036, ENSG00000227295, ENSG00000227398, ENSG00000227438, ENSG00000227540, ENSG00000227543, ENSG00000227671, ENSG00000227702, ENSG00000227758, ENSG00000227775, ENSG00000227799, ENSG00000227946, ENSG00000227959, ENSG00000228015,
ENSG00000228043, ENSG00000228175, ENSG00000228201, ENSG00000228265, ENSG00000228288, ENSG00000228293, ENSG00000228323, ENSG00000228327, ENSG00000228340, ENSG00000228393, ENSG00000228404, ENSG00000228485, ENSG00000228506, ENSG00000228624, ENSG00000228709, ENSG00000228737, ENSG00000228782, ENSG00000228791, ENSG00000228801, ENSG00000228839, ENSG00000228903, ENSG00000229119, ENSG00000229167, ENSG00000229291, ENSG00000229388,
ENSG00000229539, ENSG00000229582, ENSG00000229666, ENSG00000229715, ENSG00000229766, ENSG00000229782, ENSG00000229931, ENSG00000229947, ENSG00000229970, ENSG00000230021, ENSG00000230084, ENSG00000230091, ENSG00000230124, ENSG00000230185, ENSG00000230310, ENSG00000230530, ENSG00000230555, ENSG00000230641, ENSG00000230658, ENSG00000230695, ENSG00000230866, ENSG00000230955, ENSG00000231154, ENSG00000231188, ENSG00000231207,
ENSG00000231294, ENSG00000231304, ENSG00000231441, ENSG00000231561, ENSG00000231584, ENSG00000231793, ENSG00000231808, ENSG00000231840, ENSG00000231856, ENSG00000231881, ENSG00000231920, ENSG00000232022, ENSG00000232098, ENSG00000232202, ENSG00000232298, ENSG00000232352, ENSG00000232412, ENSG00000232445, ENSG00000232504, ENSG00000232789, ENSG00000232912, ENSG00000233008, ENSG00000233058, ENSG00000233203, ENSG00000233246,
ENSG00000233352, ENSG00000233396, ENSG00000233483, ENSG00000233547, ENSG00000233639, ENSG00000233797, ENSG00000233806, ENSG00000233825, ENSG00000233871, ENSG00000233937, ENSG00000234062, ENSG00000234076, ENSG00000234233, ENSG00000234336, ENSG00000234494, ENSG00000234509, ENSG00000234571, ENSG00000234695, ENSG00000234775, ENSG00000234789, ENSG00000234832, ENSG00000234928, ENSG00000235010, ENSG00000235013, ENSG00000235042,
ENSG00000235079, ENSG00000235108, ENSG00000235159, ENSG00000235189, ENSG00000235214, ENSG00000235280, ENSG00000235361, ENSG00000235501, ENSG00000235790, ENSG00000235910, ENSG00000235924, ENSG00000235944, ENSG00000235994, ENSG00000236008, ENSG00000236017, ENSG00000236021, ENSG00000236153, ENSG00000236164, ENSG00000236172, ENSG00000236200, ENSG00000236269, ENSG00000236352, ENSG00000236519, ENSG00000236527, ENSG00000236617,
ENSG00000236643, ENSG00000236658, ENSG00000236677, ENSG00000236939, ENSG00000237004, ENSG00000237054, ENSG00000237268, ENSG00000237276, ENSG00000237298, ENSG00000237352, ENSG00000237419, ENSG00000237436, ENSG00000237453, ENSG00000237517, ENSG00000237753, ENSG00000237854, ENSG00000237945, ENSG00000237980, ENSG00000238045, ENSG00000238058, ENSG00000238123, ENSG00000238132, ENSG00000238166, ENSG00000238279, ENSG00000238287,
ENSG00000238290, ENSG00000239445, ENSG00000239523, ENSG00000239881, ENSG00000239911, ENSG00000239969, ENSG00000239985, ENSG00000240050, ENSG00000240063, ENSG00000240777, ENSG00000240790, ENSG00000241146, ENSG00000241621, ENSG00000241990, ENSG00000242073, ENSG00000242242, ENSG00000242759, ENSG00000243024, ENSG00000243193, ENSG00000243479, ENSG00000243766, ENSG00000243993, ENSG00000244036, ENSG00000244239, ENSG00000244300,
ENSG00000244560, ENSG00000244573, ENSG00000244619, ENSG00000244627, ENSG00000244649, ENSG00000244879, ENSG00000245059, ENSG00000245112, ENSG00000245281, ENSG00000245322, ENSG00000245385, ENSG00000245468, ENSG00000245526, ENSG00000245552, ENSG00000245694, ENSG00000245750, ENSG00000245910, ENSG00000245958, ENSG00000246250, ENSG00000246263, ENSG00000246323, ENSG00000246334, ENSG00000246560, ENSG00000246877, ENSG00000246889,
ENSG00000246982, ENSG00000247199, ENSG00000247317, ENSG00000247324, ENSG00000247735, ENSG00000248015, ENSG00000248092, ENSG00000248101, ENSG00000248161, ENSG00000248235, ENSG00000248275, ENSG00000248278, ENSG00000248925, ENSG00000248996, ENSG00000249069, ENSG00000249085, ENSG00000249112, ENSG00000249141, ENSG00000249240, ENSG00000249494, ENSG00000249572, ENSG00000249599, ENSG00000249650, ENSG00000249669, ENSG00000249673,
ENSG00000249679, ENSG00000249740, ENSG00000249846, ENSG00000249898, ENSG00000249967, ENSG00000249996, ENSG00000250061, ENSG00000250222, ENSG00000250299, ENSG00000250339, ENSG00000250343, ENSG00000250344, ENSG00000250349, ENSG00000250432, ENSG00000250600, ENSG00000250622, ENSG00000250634, ENSG00000250644, ENSG00000250654, ENSG00000250666, ENSG00000250762, ENSG00000250770, ENSG00000250938, ENSG00000250979, ENSG00000250986,
ENSG00000251131, ENSG00000251151, ENSG00000251298, ENSG00000251396, ENSG00000251405, ENSG00000251508, ENSG00000251521, ENSG00000251680, ENSG00000252139, ENSG00000252211, ENSG00000253125, ENSG00000253133, ENSG00000253234, ENSG00000253320, ENSG00000253390, ENSG00000253445, ENSG00000253477, ENSG00000253549, ENSG00000253582, ENSG00000253603, ENSG00000253618, ENSG00000253653, ENSG00000253669, ENSG00000253695, ENSG00000253720,
ENSG00000253882, ENSG00000253917, ENSG00000254027, ENSG00000254111, ENSG00000254140, ENSG00000254271, ENSG00000254333, ENSG00000254363, ENSG00000254483, ENSG00000254553, ENSG00000254610, ENSG00000254635, ENSG00000254670, ENSG00000254678, ENSG00000254692, ENSG00000254732, ENSG00000254791, ENSG00000254842, ENSG00000254854, ENSG00000254860, ENSG00000254929, ENSG00000254973, ENSG00000255045, ENSG00000255050, ENSG00000255104,
ENSG00000255121, ENSG00000255136, ENSG00000255145, ENSG00000255182, ENSG00000255198, ENSG00000255234, ENSG00000255236, ENSG00000255254, ENSG00000255330, ENSG00000255401, ENSG00000255432, ENSG00000255507, ENSG00000255508, ENSG00000255513, ENSG00000255517, ENSG00000255568, ENSG00000255663, ENSG00000255835, ENSG00000255872, ENSG00000255966, ENSG00000255992, ENSG00000256028, ENSG00000256030, ENSG00000256073, ENSG00000256100,
ENSG00000256155, ENSG00000256206, ENSG00000256248, ENSG00000256377, ENSG00000256407, ENSG00000256500, ENSG00000256514, ENSG00000256594, ENSG00000256632, ENSG00000256646, ENSG00000256717, ENSG00000256725, ENSG00000256742, ENSG00000256825, ENSG00000256861, ENSG00000256925, ENSG00000256943, ENSG00000256950, ENSG00000256966, ENSG00000257052, ENSG00000257252, ENSG00000257303, ENSG00000257327, ENSG00000257355, ENSG00000257379,
ENSG00000257433, ENSG00000257476, ENSG00000257488, ENSG00000257489, ENSG00000257520, ENSG00000257718, ENSG00000257808, ENSG00000257830, ENSG00000257839, ENSG00000257921, ENSG00000258017, ENSG00000258072, ENSG00000258086, ENSG00000258101, ENSG00000258186, ENSG00000258230, ENSG00000258256, ENSG00000258311, ENSG00000258325, ENSG00000258384, ENSG00000258457, ENSG00000258465, ENSG00000258507, ENSG00000258539, ENSG00000258633,
ENSG00000258653, ENSG00000258655, ENSG00000258674, ENSG00000258677, ENSG00000258691, ENSG00000258728, ENSG00000258748, ENSG00000258777, ENSG00000258790, ENSG00000258881, ENSG00000258924, ENSG00000258957, ENSG00000258982, ENSG00000258999, ENSG00000259053, ENSG00000259066, ENSG00000259080, ENSG00000259088, ENSG00000259130, ENSG00000259132, ENSG00000259164, ENSG00000259171, ENSG00000259215, ENSG00000259236, ENSG00000259251,
ENSG00000259316, ENSG00000259319, ENSG00000259347, ENSG00000259349, ENSG00000259375, ENSG00000259424, ENSG00000259425, ENSG00000259467, ENSG00000259522, ENSG00000259577, ENSG00000259595, ENSG00000259642, ENSG00000259655, ENSG00000259685, ENSG00000259753, ENSG00000259774, ENSG00000259784, ENSG00000259788, ENSG00000259826, ENSG00000259827, ENSG00000259943, ENSG00000260000, ENSG00000260007, ENSG00000260018, ENSG00000260081,
ENSG00000260093, ENSG00000260101, ENSG00000260148, ENSG00000260170, ENSG00000260173, ENSG00000260219, ENSG00000260233, ENSG00000260274, ENSG00000260282, ENSG00000260338, ENSG00000260342, ENSG00000260352, ENSG00000260404, ENSG00000260443, ENSG00000260469, ENSG00000260475, ENSG00000260488, ENSG00000260493, ENSG00000260519, ENSG00000260526, ENSG00000260565, ENSG00000260572, ENSG00000260608, ENSG00000260641, ENSG00000260657,
ENSG00000260669, ENSG00000260714, ENSG00000260729, ENSG00000260735, ENSG00000260776, ENSG00000260778, ENSG00000260782, ENSG00000260806, ENSG00000260870, ENSG00000260874, ENSG00000260899, ENSG00000260908, ENSG00000260927, ENSG00000260944, ENSG00000260992, ENSG00000261002, ENSG00000261029, ENSG00000261067, ENSG00000261071, ENSG00000261147, ENSG00000261202, ENSG00000261215, ENSG00000261220, ENSG00000261242, ENSG00000261303,
ENSG00000261420, ENSG00000261423, ENSG00000261427, ENSG00000261431, ENSG00000261439, ENSG00000261459, ENSG00000261485, ENSG00000261487, ENSG00000261514, ENSG00000261575, ENSG00000261595, ENSG00000261717, ENSG00000261793, ENSG00000261832, ENSG00000261884, ENSG00000261886, ENSG00000262099, ENSG00000262304, ENSG00000262481, ENSG00000262633, ENSG00000262660, ENSG00000262879, ENSG00000263020, ENSG00000263063, ENSG00000263212,
ENSG00000263293, ENSG00000263307, ENSG00000263585, ENSG00000263620, ENSG00000263627, ENSG00000263709, ENSG00000263884, ENSG00000263917, ENSG00000263963, ENSG00000264066, ENSG00000264070, ENSG00000264148, ENSG00000264187, ENSG00000264300, ENSG00000264538, ENSG00000264545, ENSG00000264589, ENSG00000264668, ENSG00000264772, ENSG00000264860, ENSG00000264920, ENSG00000265008, ENSG00000265028, ENSG00000265179, ENSG00000265257,
ENSG00000265342, ENSG00000265451, ENSG00000265818, ENSG00000265888, ENSG00000265916, ENSG00000266036, ENSG00000266149, ENSG00000266473, ENSG00000266673, ENSG00000266824, ENSG00000266904, ENSG00000266929, ENSG00000266933, ENSG00000266950, ENSG00000266969, ENSG00000267001, ENSG00000267002, ENSG00000267047, ENSG00000267059, ENSG00000267110, ENSG00000267121, ENSG00000267140, ENSG00000267147, ENSG00000267173, ENSG00000267179,
ENSG00000267188, ENSG00000267228, ENSG00000267261, ENSG00000267265, ENSG00000267268, ENSG00000267278, ENSG00000267280, ENSG00000267282, ENSG00000267314, ENSG00000267321, ENSG00000267322, ENSG00000267340, ENSG00000267360, ENSG00000267395, ENSG00000267422, ENSG00000267432, ENSG00000267475, ENSG00000267477, ENSG00000267506, ENSG00000267519, ENSG00000267532, ENSG00000267552, ENSG00000267581, ENSG00000267598, ENSG00000267706,
ENSG00000267737, ENSG00000267740, ENSG00000267750, ENSG00000267751, ENSG00000267760, ENSG00000267778, ENSG00000267827, ENSG00000267852, ENSG00000267858, ENSG00000267905, ENSG00000267952, ENSG00000267986, ENSG00000268061, ENSG00000268107, ENSG00000268133, ENSG00000268149, ENSG00000268230, ENSG00000268400, ENSG00000268643, ENSG00000268744, ENSG00000268784, ENSG00000268790, ENSG00000268858, ENSG00000268870, ENSG00000268889,
ENSG00000269019, ENSG00000269038, ENSG00000269054, ENSG00000269107, ENSG00000269110, ENSG00000269139, ENSG00000269303, ENSG00000269388, ENSG00000269514, ENSG00000269516, ENSG00000269547, ENSG00000269590, ENSG00000269646, ENSG00000269749, ENSG00000269755, ENSG00000269859, ENSG00000269961, ENSG00000270024, ENSG00000270136, ENSG00000270149, ENSG00000270177, ENSG00000270249, ENSG00000270316, ENSG00000270344, ENSG00000270347,
ENSG00000270435, ENSG00000270504, ENSG00000270549, ENSG00000270562, ENSG00000270604, ENSG00000270607, ENSG00000270761, ENSG00000270775, ENSG00000270876, ENSG00000270982, ENSG00000271040, ENSG00000271099, ENSG00000271119, ENSG00000271200, ENSG00000271335, ENSG00000271361, ENSG00000271380, ENSG00000271474, ENSG00000271741, ENSG00000271853, ENSG00000271855, ENSG00000271857, ENSG00000271880, ENSG00000271888, ENSG00000271949,
ENSG00000271991, ENSG00000272057, ENSG00000272068, ENSG00000272081, ENSG00000272086, ENSG00000272104, ENSG00000272139, ENSG00000272146, ENSG00000272162, ENSG00000272172, ENSG00000272195, ENSG00000272205, ENSG00000272273, ENSG00000272277, ENSG00000272410, ENSG00000272438, ENSG00000272459, ENSG00000272523, ENSG00000272524, ENSG00000272556, ENSG00000272562, ENSG00000272617, ENSG00000272619, ENSG00000272645, ENSG00000272647,
ENSG00000272657, ENSG00000272662, ENSG00000272677, ENSG00000272679, ENSG00000272692, ENSG00000272693, ENSG00000272721, ENSG00000272734, ENSG00000272741, ENSG00000272752, ENSG00000272762, ENSG00000272772, ENSG00000272822, ENSG00000272869, ENSG00000272888, ENSG00000272896, ENSG00000272916, ENSG00000272921, ENSG00000272931, ENSG00000272933, ENSG00000272980, ENSG00000273004, ENSG00000273015, ENSG00000273025, ENSG00000273049,
ENSG00000273062, ENSG00000273084, ENSG00000273106, ENSG00000273155, ENSG00000273179, ENSG00000273184, ENSG00000273189, ENSG00000273217, ENSG00000273249, ENSG00000273269, ENSG00000273270, ENSG00000273297, ENSG00000273340, ENSG00000273341, ENSG00000273345, ENSG00000273432, ENSG00000273472, ENSG00000273677, ENSG00000273724, ENSG00000273734, ENSG00000273796, ENSG00000274086, ENSG00000274259, ENSG00000274269, ENSG00000274310,
ENSG00000274430, ENSG00000274605, ENSG00000274760, ENSG00000274775, ENSG00000274798, ENSG00000274874, ENSG00000274922, ENSG00000274934, ENSG00000275198, ENSG00000275294, ENSG00000275630, ENSG00000275645, ENSG00000275646, ENSG00000276100, ENSG00000276116, ENSG00000276538, ENSG00000276609, ENSG00000276670, ENSG00000276718, ENSG00000276784, ENSG00000276919, ENSG00000276991, ENSG00000277013, ENSG00000277072, ENSG00000277108,
ENSG00000277324, ENSG00000277460, ENSG00000277511, ENSG00000277524, ENSG00000277602, ENSG00000277782, ENSG00000277830, ENSG00000277916, ENSG00000277922, ENSG00000277957, ENSG00000278013, ENSG00000278050, ENSG00000278144, ENSG00000278404, ENSG00000278822, ENSG00000278922, ENSG00000278952, ENSG00000278966, ENSG00000278977, ENSG00000279036, ENSG00000279048, ENSG00000279063, ENSG00000279136, ENSG00000279140, ENSG00000279161,
ENSG00000279174, ENSG00000279212, ENSG00000279227, ENSG00000279257, ENSG00000279259, ENSG00000279283, ENSG00000279306, ENSG00000279329, ENSG00000279340, ENSG00000279362, ENSG00000279363, ENSG00000279369, ENSG00000279393, ENSG00000279407, ENSG00000279422, ENSG00000279491, ENSG00000279539, ENSG00000279569, ENSG00000279584, ENSG00000279593, ENSG00000279601, ENSG00000279602, ENSG00000279605, ENSG00000279613, ENSG00000279617,
ENSG00000279637, ENSG00000279673, ENSG00000279689, ENSG00000279691, ENSG00000279753, ENSG00000279771, ENSG00000279781, ENSG00000279799, ENSG00000279806, ENSG00000279827, ENSG00000279840, ENSG00000279886, ENSG00000279901, ENSG00000279983, ENSG00000279988, ENSG00000280032, ENSG00000280040, ENSG00000280046, ENSG00000280122, ENSG00000280129, ENSG00000280132, ENSG00000280154, ENSG00000280161, ENSG00000280163, ENSG00000280186,
ENSG00000280187, ENSG00000280194, ENSG00000280222, ENSG00000280229, ENSG00000280233, ENSG00000280247, ENSG00000280277, ENSG00000280303, ENSG00000280331, ENSG00000280351, ENSG00000280367, ENSG00000280394, ENSG00000280417, ENSG00000280426, ENSG00000280440, ENSG00000280530, ENSG00000280571, ENSG00000280607, ENSG00000280671, ENSG00000280893, ENSG00000280987, ENSG00000281010, ENSG00000281126, ENSG00000281311, ENSG00000281348,
ENSG00000282381, ENSG00000282413, ENSG00000282501, ENSG00000282527, ENSG00000282682, ENSG00000282728, ENSG00000282827, ENSG00000282840, ENSG00000282907, ENSG00000282996, ENSG00000283189, ENSG00000283201, ENSG00000283224, ENSG00000283233, ENSG00000283269, ENSG00000283321, ENSG00000283332, ENSG00000283352, ENSG00000283403, ENSG00000283411, ENSG00000283430, ENSG00000283515, ENSG00000283528, ENSG00000283549, ENSG00000283580,
ENSG00000283590, ENSG00000283619, ENSG00000283635, ENSG00000283663, ENTPD1-AS1, ENTPD2, ENTPD3-AS1, ENTPD4, ENTPD6, ENTPD7, ENTPD8, ENTR1, ENTREP2, ENTREP3, EOLA1, EOLA1-DT, EOLA2, EOLA2-DT, EP300, EP300-AS1, EP400, EP400P1, EPAS1, EPB41, EPB41L1
